# protein-glycine ligase activity, initiating

Organism: Canis lupus familiaris
Source: Gene Ontology annotations
Aspect: molecular function
Evidence codes: IBA biological aspect of ancestor; IEA electronic annotation

Catalysis of the posttranslational transfer of a glycine residue to the gamma-carboxyl group(s) of one or more specific glutamate residues on a target protein.

Genes annotated directly (2):
- TTLL3 (tubulin tyrosine ligase like 3): enables, IBA; IEA
- TTLL8 (tubulin tyrosine ligase like 8): enables, IBA; IEA

Identifier: GO:0070736
Synonyms: protein glycylase activity, initiating
Parent terms: is a protein-glycine ligase activity
